Curated Gene Ontology annotations of one organism
Evidence codes: ISS sequence or structural similarity

mitochondrial inner membrane (cellular component, GO:0005743)
- MT-CYB (Cytochrome b): located in, ISS

Organism: Euoticus elegantulus
